Disease: MERRF Syndrome
Species: Caenorhabditis elegans
Database: Alliance of Genome Resources disease annotations
Description: A mitochondrial encephalomyopathy characterized clinically by a mixed seizure disorder, myoclonus, progressive ataxia, spasticity, and a mild myopathy. Dysarthria, optic atrophy, growth retardation, deafness, and dementia may also occur. This condition tends to present in childhood and to be transmitted via maternal lineage. Muscle biopsies reveal ragged-red fibers and respiratory chain enzymatic defects. (From Adams et al., Principles of Neurology, 6th ed, p986)
Identifier: DOID:310
Synonyms: Fukuhara Disease; Fukuhara Syndrome; Merff Syndrome; MERRF; Myoclonic Epilepsy and Ragged Red Fibers; Myoclonic Epilepsy Associated with Ragged Red Fibers
Parent terms: is a syndrome; is a mitochondrial encephalomyopathy; is a progressive myoclonus epilepsy; is a Metabolic Brain Diseases, Inborn
Evidence codes: IEA electronic annotation

Associated genes (1):
- mttu-1 (putative mitochondrial tRNA-specific 2-thiouridylase 1): implicated via orthology, IEA based on SLM3 (Sce)
